Phenotype: lamina monopolar neuron L4
Species: Drosophila melanogaster
Database: FlyBase phenotype annotations (phenotypic class, or the anatomical structure affected)
Description: A lamina monopolar neuron that arborizes in the proximal lamina, forms a spreading arbor in medulla layer M2 and a small terminal arbor in M4-M5 that penetrates adjacent columns (Fischbach and Dittrich, 1989; Takemura et al., 2008; Takemura et al., 2011). In the medulla it forms presynaptic terminals in both M2 and M4-M5 with transmedullary neuron Tm2; three L4 neurons, one from the parent column and two from the posterior ones contact the same Tm2 neuron (Takemura et al., 2008; Takemura et al., 2011). It seems to be capable of both cholinergic and GABAergic neurotransmission.
Identifier: FBbt:00003722
Synonyms: L4; monopolar laminar cell L4; monopolar laminar cell L4x; monopolar laminar cell L4y
Parent terms: is a lamina monopolar neuron; is a adult cholinergic neuron; is a adult GABAergic neuron

Genes whose perturbation gives this phenotype (4):
- CadN (Cadherin-N): CadN<Δ14> (adult stage, somatic clone) PMID:23352166
- DIP-beta (Dpr-interacting protein beta): DIP-β<1-95> PMID:31300277
- Nlg4 (Neuroligin 4): Nlg4<KO10> (adult stage) PMID:28366281
- Nrx-1 (Neurexin 1): Nrx-1<273> (adult stage) PMID:28366281; Nrx-1<Δ83> (adult stage) PMID:28366281; Nrx-1<273> (adult stage, somatic clone) PMID:28366281; 1 more
